Glycogen storage disease due to aldolase A deficiency
Homo sapiens, Orphanet rare diseases and associated genes

Glycogen storage disease due to aldolase A deficiency is an extremely rare glycogen storage disease characterized by hemolytic anemia with or without myopathy or intellectual deficit. Myopathy can be severe enough to result in fatal rhabdomyolysis in some patients. A family with episodic rhabdomyolysis (triggered by fever) without hemolytic anemia has recently been reported.

Identifier: ORPHA:57
Parent terms: is a Glycogen storage disease; is a Hemolytic anemia due to a disorder of glycolytic enzymes

Associated genes (1):
- ALDOA (aldolase, fructose-bisphosphate A): disease-causing germline mutation(s)
